CTCF_MCF-7_hg19_5 (part 1 of 3)
Homo sapiens, Harmonizome dataset ENCODE Transcription Factor Binding Site Profiles

Set type: transcription factor binding site profile
Association: gene-transcription factor binding site profile associations by binding of transcription factor near transcription start site of gene in cell line
Measurement: transcription factor DNA-binding by ChIP-seq

Genes (7931):
CCER1, AVIL, ERBB3, LAMB2, LRFN5, EPOR, PTPN18, PCDHB7, PPP2R5E, TPD52L2, VMO1, H4C1, EPC1, SMG7, USF3, PDCD4, MAP1LC3C, ZNF211, NAA40, CDK13, OSBPL8, CABP1, WDR36, NFYB, SHISA7,
PEX11B, ACTRT3, ZNF611, ALOXE3, PAIP2, STX3, PAICS, IQGAP2, CACNA1S, SOD2, TMEM38B, HCG25, RPL26L1, SLC44A3, RHOJ, LOC643542, SRSF3, FXYD5, KCTD15, SNRPD2, LOC154761, GADD45G, FTX, MYD88, ZSCAN2,
AP2M1, COPE, FBXO45, UPK1A, SNAR-F, SERP1, SPPL3, MLLT1, LIN7C, ZSCAN25, FASTKD4, POLR2J3, RALGPS2, SETDB1, NUDT16L1, ZFAND6, PHLDB1, HCG4, DCAF5, TFG, DOP1A, HERPUD1, TFE3, AQP6, COL9A2,
DAPK1, MUCL1, LRRC1, MIR4322, MOCOS, SYBU, CETN4P, POLR2C, NBPF10, ADK, NBEAL1, SCAI, YRDC, EFNA2, SRRM1, ZNF585B, RPF2, BNIP3L, MARCHF5, ZSWIM6, TAF10, SNORD32A, STK26, SACK1D, DLX4,
CATSPERQ, SEMA5B, N4BP3, YPEL2, POLI, SCN8A, RBM22, BTBD1, TIMM8B, PANK2, JAG1, MYCN, OSBPL11, SLC12A5, ING2, MAP3K4, RESF1, PSMG1, ZNF440, LSMEM1, ISY1-RAB43, UNC5B, LOC100506688, GRK2, MIR3196,
PPP3R2, SOX12, ULK3, STAU2, LOC91450, ESYT1, TPST1, ANKRD36, WNT9A, MIR2861, WFDC9, YBX3, SELENOM, GJB3, EIF1, ALDH1B1, MBLAC2, SPATA31C1, OVCA2, ZNF564, ALG6, VASH2, KCNJ6, PRND, AQR,
LPIN3, CREB3L4, TMTC4, IMP4, EPM2A, NOM1, SNAR-A2, PLEKHA7, NXT1, ACCS, TOX4, INKA2, ATP6V1F, MRPL58, TRAPPC2L, B2M, NANP, MAP3K20, EPDR1, LHB, CCND1, TMCO6, TGFB1I1, PCDHB8, PSMD9,
SEPTIN7, CCDC146, ZNF518A, TAMM41, AQP3, IRF2BP2, PSG1, MYOG, MSANTD3, GATA6, ESCO1, PPFIBP2, TMSB15B, LANCL3, MGST3, MED30, IRAK1BP1, BOLA3, ADCK5, IER2, LOC285740, ACOT4, WAPL, CGN, KLHDC10,
FEM1B, TSGA10, MYRIP, ELP1, ZNF860, ARID3C, VAMP4, KIAA1143, CCNJ, SH3GL3, ZNF230, TMEM43, TMEM170A, PSMG3, CSH2, APH1B, VPS13C, PSMG2, RND1, SLC25A19, ALCAM, CBFB, LAMA3, MFSD1, CCDC74B,
MIR412, GLB1L2, SHBG, KCNJ3, CDC16, CEP120, IL17RC, TTLL4, YIF1A, FAM133B, DLAT, ECSIT, METAP1D, GDPD2, SMG7-AS1, KPNA3, CUL5, TCEANC2, HRAS, CNST, RIOK1, CEP350, PAM16, CDH2, CCDC74A,
MIR3692, AP3S2, ATAD2B, LOC100505978, LOC286189, NIPSNAP3A, HEXIM2, CCZ1B, VSTM2L, TYW3, CTDSPL2, ATG12, INPP1, CCDC88A, CEP85, NTN4, BAIAP2L1, VEGFD, PRR23B, CPEB3, SOX9, STIM1, SNORA16A, H2AC20, ULBP1,
DENND5A, ARV1, CORO1C, SPAG4, FMO4, TOPBP1, H2BC5, PCNT, GAS5, CCNE2, NAA20, GPR149, H2BC10, ARPP19, FKBP1A, C12orf56, PIN1, EME2, IFIH1, MIR191, NRGN, SPHK1, LRP10, SLC9C1, CCDC107,
NDNF, MYCBPAP, SGMS1, ENOX1, PXK, GSN, TUBBP5, ANKHD1-EIF4EBP3, C17orf75, SLC16A14, SCNN1A, ANKRD12, STRIP2, C11orf52, MFSD6L, ACTB, CETN3, C3orf18, IL12B, ANGPTL4, TAB2, TBC1D19, SMIM5, GUSBP1, DEDD,
SLC46A2, STK38, RBBP8NL, HAS2, DLG4, FAM161A, SLC7A7, H1-4, ACO1, AK3, ANKRD2, ITGB1BP1, TBX10, SLCO4C1, ZC3H12A, CACNG7, UBC, ACOT11, ZNF592, PROM2, DIO3, ERAP1, ERMAP, PHLDB3, ZNF280A,
THBD, PSMA7, DOC2GP, NXPE3, TP53, KLHDC8B, CNN3, BTBD10, MED11, TSLIG3A, SYNJ2, TTYH2, ELK4, TPGS2, PHAX, CCDC87, PCBP1-AS1, MIR3529, UBL7, RSPO2, PRR16, CACNB3, MED13, SP5, WNT9B,
LIMS3-LOC440895, ASF1A, FAM120A, ARFIP1, PRKCSH, APOB, GEMIN7, TMEM114, P3H2, SLC7A6OS, ATP9A, YBX2, MED26, TNFRSF14, ERP29, EMC9, GET4, GOLGA3, URGCP, CBX8, SP4, SH3BGRL3, NPTX1, NT5E, LRIG2,
KHSRP, PPM1J, ZNF687, GGA2, C12orf71, HES4, LOC100271832, SNX17, GORASP1, TGFBI, OTOR, LIF, ZNF821, MIR518C, LINC00574, PPIL6, SNX14, UNC13D, DBF4, SQLE, PXYLP1, CLN3, PIAS4, MAN1A1, HACD2,
MIR4683, ZC3H6, HMGB3P1, GCG, ST6GALNAC2, ZC3H14, SNORA33, SIK2, ARHGAP42, LOC727710, COL6A4P1, USP4, SART3, DISP2, NTS, CEP126, DNAJB2, CISD3, FNDC5, CX3CR1, MTF1, ZSCAN10, EPN3, TLN2, METTL25,
CGRRF1, HIVEP2, ZMYND10, PGR, MMAA, IMMP2L, ITPK1, FBXO11, COG1, MRRF, SPRY4, WASF1, FAM167B, SULT1A2, GPATCH4, RIPK2, ZSWIM7, SYS1, PIGO, MAGT1, MIR4443, ALG10B, DOCK8-AS1, BANP, RGS2,
CEBPD, HSD17B6, FHOD1, PCK2, KLLN, DYNC2H1, ZNF234, GXYLT2, CMKLR1, SFI1, CSH1, OTOP2, KCNK13, MIR4254, EPHX4, OR51I2, CFAP77, ATP6AP1, KLK10, MYEOV, PCGEM1, H3C12, EGLN2, MAD2L1, ATP5MC2,
TMEM51, PELO, GUCY2EP, KLHL13, RAP2C, GJB5, LGALSL, IGF1R, UPK3B, IQCN, DMXL1, CRYAA, SLC13A5, RNF38, MIR4531, TPGS1, PPIL4, SULF2, ORC2, SNORA78, STRA13, AHCYL1, CRYBA2, ADPRM, LINC00235,
CDKN2B-AS1, FBXO31, REL, TNFRSF25, ABCD4, C2orf66, FMOD, IRAG1-AS1, TBC1D2B, WFDC12, RBBP6, ILK, NCOA4, SNAR-A6, CDPF1, DRC12, ANAPC2, CXCL3, SLC11A2, MIR769, ANKRD40, TP53I13, MTR, SNORD54, PDS5A,
FLRT3, INTS3, FIMP1, MRM1, KRTAP5-10, FAM201A, DYNC2I1, MRM2, KLHL18, KDM7A, ACBD7, SORCS2, KATNB1, LACTB, TCTN3, APBA2, SLC10A3, SSU72, SOX13, UBR7, ALDOC, TMEM216, ZNF692, LOC100130417, EXD1,
ACOT1, GDE1, SNORD52, GFM1, LOC100130987, ILF3, TRDMT1, ZNF449, HDAC5, KDELR3, DMC1, BAX, MUS81, YTHDC1, BLOC1S5, TIMCC, ZNF429, RWDD4, KCND3, XYLB, CD2AP, CORIN, OSGIN1, CRY1, IREB2,
ETV6, REEP4, NEU1, NPFFR1, HMG20A, RPLP0, MBNL3, ACOT13, MAP3K5, CTDSP1, PRSS48, LDLR, USP32, EGFEM1P, G3BP1, CLEC12B, RORC, FAM162A, GPR35, ABCA3, MXD3, NHSL1-AS1, METTL25B, CCL16, LINC00222,
ZFC3H1, PLA2G7, MYORG, TSPAN12, NEURL3, ENPP4, SLC38A1, PAK1, PCNA, LOC339593, TMEM213, PRMT2IP, DUSP7, H3P6, CDC14A, RGP1, NFE2L3, ZNF195, FERMT1, ANXA6, NICOL1, NCEH1, CCNG2, FRY, TSPAN15,
LYL1, POLR3E, SNORD48, VEZT, IGBP1, NOVA1, C1orf210, MGRN1, ISG20, TEDDM1, LINC03040, ZFP64, LINC01465, PIK3R2, TTC21A, KRTAP5-5, FBXL9P, PDCD6IP, SPIN2A, SOX11, PCDHGA9, CCN2, MACC1, SRC, TRPT1,
CHEK1, SNX10, MIR770, ASB6, OAF, RPP40, LOC339568, GALK1, ADGRG2, PIERCE1, MYO15B, ALG1L1P, UBXN10, TCF12, MCIDAS, SHROOM1, ZNF443, UBE2E3, KIAA1549L, WWP1, CLDN2, RBM18, SLC4A3, HOXC10, CYTL1,
SAYSD1, CREB3, GCH1, CNTN5, PTH2R, MIR760, SGO1, LINC02902, AKAP1, IGSF22, SLC24A3, USP42, CD209, ARHGEF2, MIR2276, PAXIP1, NSL1, TOMM20L, PTPRK, DHX8, WDR20, LINC00242, POPDC1-AS1, ZNF747, FAM241B,
ANTKMT, KIFBP, STARD3, SLC16A9, GGNBP2, ESYT2, CHD9, GPR3, PSMC4, PAN2, ZNF799, POLA1, FBF1, PRPF40B, ABHD15, MFAP3L, MYC, ZRANB3, CAMTA2, ABCA15P, LHX4, TPTE2P1, WDR90, SIAH2, PLA2G4D,
NPPB, STUB1, FRS3, HHAT, CDKN2B, C6orf141, EDEM2, GGT6, MIR3194, ACYP1, PITPNC1, UNC79, TRIM14, GADD45B, MACF1, ZHX2, BACE1, ZNRF3, STKLD1, ZNF554, AGAP3, COL11A1, DNPH1, OR3A4P, HELZ2,
LOC285847, VCF1, IL17D, RRS1, MAT2A, TSSK6, PTK6, GUSBP15, B3GLCT, GPBP1, SIDT1, LYN, ROMO1, GMPR, CIB3, SERHL2, GTF2IRD2, RPS14, IGFBP6, ZNF765, GTPBP8, APOL4, ONECUT1, ADRA2A, HMGA1,
DRC8, PTDSS2, MIR4738, NUP43, NLRP8, LOC728743, AGPAT2, MIR2116, XRCC6, SERPINA7, MIR3960, EFNB2, FHIT, STK40, PARP6, GADD45A, RBM19, DDX5, TUBB2A, C1QTNF12, STX2, FAM47E-STBD1, RTL8A, STAT6, MYLK4,
SLIT1, SERINC3, GDF9, BLTP2, CTAG1B, CRADD, SERINC4, CDKL1, CCDC159, KDELR1, NADSYN1, DEF8, FLJ41941, MIR4792, RNF207, MAGI1, FRMPD1, BCAP29, CUZD1, HPD, GPR135, CDK8, PSMB8, CDRT15P3, WDR44,
NAP1L6P, CPSF3, GBA2, IFI6, SMARCC2, CSRP1, PSMD11, NCK1, HPS6, DCAF7, UNC13B, ZNF324B, KLHL8, SLC14A2, CFAP184, ZNF266, SMTNL2, CEP162, CREBRF, DIABLO, NANS, C3orf49, IGFBP4, CYB5R4, DRD3,
NSG1, HPS3, GRIK2, ANKS6, ARPC3, PIGM, RGS7BP, THBS1, TAFA2, CPED1, MRM3, R3HDM1, PSG6, ANKRD20A11P, TMEM115, AVPI1, SERPINI1, ATG101, NPY6RP, MRPL41, KCNQ1OT1, RND3, FRMD5, RANBP1, WNT8A,
ACVR1C, MIR1323, COL4A4, TAF1B, OPN5, PLRG1, ZKSCAN8, DDX27, MIR578, BCL2L13, NPRL3, SDF4, SSX2IP, ELOVL1, NIF3L1, HM13, ACSM1, PHKG1, GAB4, INE1, FAM171B, IFNL3, FAM222A, BRWD1-AS1, PLGRKT,
OGFRL1, RRN3P1, FIBP, NME1-NME2, PROB1, TIGD4, PCDHGA4, SNORD50A, CCP110, FBXO42, SLC22A8, NCAM2, SNX1, SEPHS2, CFAP157, TNFAIP2, CCNP, ERI2, ANKRD20A4P, ARHGAP12, VPS13D, FAM225B, SLC19A2, HMSD, SP8,
FHOD3, NR4A3, TUT7, MAP6, PDZD9, DEGS1, DTD1, KCNK12, ATOH8, SLC27A2, STMN1, CDK3, RNASE7, RELL2, NAE1, LMNB1, LOC644838, MIR4634, TRMO, DPP9, IL17RB, FES, RTN1, C1orf141, PKHD1L1,
LOC400927, AFF1, PCDH15, P2RX4, PCDHA5, PERP, USP15, TSPAN6, GAN, SV2C, EIF1B, NHERF1, EVA1C, CLDN23, PLCL2, NR1D2, MIR4658, KIF18B, HOXA5, CALM1, RSPH10B, MAPK8IP1, KLC2, FFAR1, GAS2L3,
ADAMTS19, ZBTB11, GDF11, C1orf220, GUSBP4, HCRTR1, MATN4, SNHG9, PABPC1L, ZNF212, DUS4L, SNORD68, HIRA, RAB13, NFIB, SLC16A6, DROSHA, LONP1, TRANK1, LINC00102, NRBF2, SNX18, GPRASP2, MVB12A, KCTD12,
MGLL, SLC25A5, SRSF1, MIF4GD, OR2AE1, PCDHGB5, MYO1H, ADAM15, ATP1B3, SMIM29, LINC00472, KAT5, SMPD4, ASPHD1, CLDN3, TAFA3, GINS4, MIR601, ZBTB34, RANGAP1, CISH, TMC5, MIR4695, KIF27, GAS6,
LRWD1, ADAMTS9, SPATA32, CYB5D1, CDIPT, TTC39B, ENDOV, SS18L1, TMSB4X, EPHA7, RSRP1, LRRK1, KIF26B, MIR4779, LOC399815, DPYSL3, IRS2, PDCD1, TRIP6, PPP3CA, GLRA2, GRK5, LOC100129361, ARHGAP17, ATXN7L3,
USP27X, KLHL5, POU4F2, SPATA13, FNBP1, IWS1, CREM, FAM226A, FBXO41, SLC20A2, ZNF284, RPL36A-HNRNPH2, NPNT, MRPL4, CYB5R1, BRPF3, GALT, MANSC1, INPP5E, MIR4292, RAD51L3-RFFL, ACTL6A, TRMT11, HSPB9, PRMT1,
UBE2W, PYCR3, ZNF335, MTIF3, NRF1, EFNA5, RAN, LOC150776, CEACAM8, MAN2B2, SLC35B1, RAB21, HOMER1, EXOC5, PINK1, LRP11, POMK, TMEM59, LOC100131655, RAPH1, HSPB7, WDR53, LMO1, CAAP1, GLMN,
SLX4IP, TRIM46, NOMO1, DPH1, PRSS22, RNU5E-1, RPL39, EHD3, FASTKD5, NIPAL2, MARCHF11, PITRM1, NIPA2, ERLIN2, LOXHD1, PPIP5K1, ERMP1, ZNHIT6, PREX2, DNAJC9-AS1, TAF7, CTSA, MDC1, XIRP1, TPTE2P6,
GPLD1, TMCC2, TCFL5, DUSP16, PSMA1, SP1, TNFRSF12A, PTPRD, MCAM, MIR3913-2, TYW1, SLC36A1, RHOBTB3, TGIF2-RAB5IF, ATP6V0E1, RPS15, SPATA2L, EID1, TUBGCP6, GPR150, EPM2AIP1, CAB39, MIR675, EGR4, IGF2BP2,
NNAT, COX18, RUNDC3A, ELAPOR2, LOC150935, STMP1, WDR75, FAS-AS1, ADM5, PREX1, SVBP, MEAK7, AHRR, AP1AR, EID2B, STAG2, MTMR4, ZBTB33, YBEY, SNORA64, IRF2BPL, TRIM9, PIEZO1, ATG7, NUFIP2,
DLX2, FSBP, MARK2P9, IRX6, EPPIN-WFDC6, FRMD4B, NHSL3, HNRNPU, MIR3131, GFUS, FAM177B, HTT, LRIG3, RAVER2, ZNF100, C20orf96, TBC1D10A, MTIF2, BDKRB1, DAGLA, TSNAXIP1, TMEM242, ZNF140, FAM111B, PLAUR,
CD6, SNORD36A, JMJD6, TMEM243, ALKBH8, LOC100128531, CACNA1D, ADORA1, C1orf52, P4HA3, PHF19, RBM10, TCAM1P, HOXD11, CEBPG, UGT2B17, TMEM42, FRMD6-AS1, PCDHGB7, LANCL2, IDE, TIMM23, DNAJC22, CYP4V2, MARK1,
PLCB3, PHF11, THAP12, DKK1, OXTR, FLT1, CGB7, CASC2, ELMO1, IFT74, TGFB2, DMRT2, UFM1, ELOF1, H3C6, SGCE, ANP32E, LINC00518, TDRD3, FBXO21, RSPH3, SEPTIN6, DAAM1, ZNF696, PRSS42P,
NXPH3, ENOSF1, PRIM2, MIR4780, LYPLAL1, MIR1245B, YOD1, ZMYM2, NSUN7, ALKBH6, MAPK1, CABLES2, SLC61A1, ZFP36L2, SERTAD1, INO80D, RNF122, RPL32, AMDHD1, DECR2, IRX4, SORT1, DRAM1, PCDHGA6, NECAP2,
DLG5, SPIDR, SBK2, KCNA2, MTFR2, FGFBP2, ARHGAP10, COL8A2, SOBP, ERO1A, SNRPB2, CATIP, SGMS2, TRIM5, SRGAP1, TSFM, VBP1, TMEM97, TMEM14A, KCNK15, CCNL1, PCDHGA10, TACR1, CCDC93, PLEC,
FREM2, TSSC4, LRRC10, SREK1IP1, SLC25A18, ANKRD13D, DMAP1, MIR1293, SPEF1, RBM39, INCENP, ASB8, PDE7B, TRPC1, FFAR3, CD99P1, MIR1915HG, EXO1, ZBED1, QRFP, LOC100288181, SLC2A8, CEMIP, DACH2, PKP4,
TRAM1L1, AMIGO3, SLC30A5, PPP1R3B, IL10RA, RSRC1, RBPJ, MRPS11, SCARNA20, DOCK10, DNAH7, PPP6C, CYP3A7, HIPK2, LAMA5, MIRLET7B, B3GNT7, LOC729911, NPHP3, MINDY2, SLC1A2, PDCD2, LRATD1, EOLA2, LMX1B,
MIR3609, DDX51, AGO1, SH3BGR, CEP70, OR8S1, FLJ42627, RAD54B, ELOA2, WDR33, ACOX1, SCAP, DENND4A, SNAR-A14, FOXA2, CFAP299, PDLIM5, LOC554206, CYP20A1, EEF1A2, THAP2, TNFRSF10D, ZDHHC22, EGR2, ORAI3,
ATP6V0A1, HNRNPDL, PRKAB1, PCLO, SLCO3A1, PRKCA, KLC1, ITPR3, RBBP5, LOC728752, DUSP12, UBTD2, RGS20, LANCL1, POLH, C1QTNF8, LEMD1, PRCP, CD160, WDFY3, MBOAT4, MIR100HG, UGT1A5, ZNF548, PLCL1,
FJX1, FOXN2, NUFIP1, ETFB, GDF6, CDH10, PALM3, PEBP4, MAPKBP1, ACTL8, TTC3, C11orf86, THOC3, PSG11, MAP3K15, LOC100505658, PRRG4, COX6C, YJEFN3, GCFC2, CFAP52, TMBIM1, KATNBL1, CHAC1, UBFD1,
CCNL2, ELL3, ZNF185, PINX1, ARMCX5-GPRASP2, TMEM141, C1QTNF1, DSE, GRWD1, TUBB4B, STYXL1, PIAS2, LDB1, CDH22, LIX1, F2R, RPL38, NWD2, FLVCR2, EPHA6, APOBEC3B, RLIG1, SOCS5, DHX34, SMPDL3A,
MCUR1, HEY2, PRSS41, LGR6, DEFB132, NFKBIA, BCL2L1, CALM2, VTRNA1-2, NPY1R, OSGEPL1, TRIM37, AHSA1, DENND6B, DGAT1, ZNF48, RPS26, TMEM267, H2AX, AIG1, OSCP1, SEMA6A, MRPL40, CEBPA, ARHGDIA,
RERG, AFDN-DT, ABHD6, RNASE4, COL13A1, R3HCC1, GIGYF1, MTNR1A, CLEC14A, ZNF829, RAB23, DCAF17, CDC42EP4, PAFAH2, TTC22, PCM1, FAAP100, MIR485, EIF2S1, CUTC, MDM2, BLM, TFIP11, ADAMTS7, KIF22,
LOC100506474, TRIM65, NOL4, MIR4514, TSPAN2, TRAPPC13, NMNAT3, AATF, LY6D, AGBL5, SHOX2, PCDHA4, EVPLL, LUC7L2, LRRC40, PCDHB4, BBS5, TRIM45, NBEA, BCL7C, NEMF, GRHL1, ATP5MJ, ANKRD9, AZGP1P1,
CLTB, TK1, RASEF, DTD2, MIR24-1, PKN3, PARP16, NHS, CHDH, EZH1, GRIK4, WDFY3-AS2, MARVELD3, SORCS1, SNRPG, ZNF236, HELQ, GK5, PGLS, EMB, FAM168A, FRAT2, GJB2, FRAT1, MRPL30,
IZUMO4, ANKHD1, PRDM6, SSH2, MIR4323, C1orf115, ADGRA3, ANGEL1, NHLRC1, IFIT1, PTGR1, FIG4, CEACAM1, RNF150, CYP46A1, C1orf35, TNFRSF10A, ESRRA, COL16A1, ATAD1, RTN4R, SNORA84, POLR1F, NRARP, CREB3L2,
MVB12B, KMT5B, MIR4266, GRIN3B, WFDC3, SACM1L, TDRD5, CPEB1, SNHG12, PGLYRP1, BPIFA2, CD63, DCTN3, SP2, HACL1, GALNT3, AKR7A2P1, GARIN6, ZNF703, RBM3, CYC1, HEXB, NEO1, PPIF, AMDHD2,
KIF15, CREG2, MED13L, STIM2, ARPC5L, APOBEC1, C2CD5, DDX23, CEMP1, WIPF3, GATA3, KIZ, TRIB2, CAMK2D, PLD1, COL14A1, COL27A1, OBI1, PLD2, ELAVL3, CASP10, COBL, RTL5, SBF1, MIR4439,
SAMD4B, KIAA1549, PTPRN2, PIGC, STK38L, BLCAP, GIMAP5, KMO, LPIN1, RHOT1, CASP7, PPAT, TCAP, MIR4324, WARS2, KCNJ8, ABCE1, HOXC4, SLC9A4, HCAR1, KCNF1, MIR630, MAFG-AS1, MTFP1, MIR1243,
TOP2A, SPAG9, TPMT, TXNDC16, METTL5, GSE1, CCDC149, CRCP, ZBTB43, LINC00111, MSL1, MARF1, MAMLD1, DDOST, BICRAL, NCOR2, TEN1-CDK3, DDAH2, REPS1, FSAF1, KIAA0319L, LIG3, TSPAN17, ZDHHC6, KRIT1,
QDPR, CYS1, CD83, ZNF436-AS1, VPS41, PRUNE1, RHOT2, CCDC171, CNTROB, SFXN4, ICA1, PPP2CB, RPP25L, LGI4, TMEM106A, SYT10, TUBGCP3, MIR589, PDK2, TNR, GORASP2, GALNT13, UBE2A, SEMA3G, PPM1K,
PAIP2B, ACYP2, PAXBP1, MIR2277, SMPD2, MIR4784, MIR4515, MRPS16, MBTPS2, SLC6A17, RRAGA, NOA1, UBOX5, MIR197, CT62, DHX9, SLC2A13, SPMIP8, PRIMPOL, JAKMIP2, GNMT, NFATC1, MIR330, DLEC1, TMEM145,
CDRT15, KBTBD2, SRXN1, RMC1, IL15RA, FHIP2A, RMRP, PRKCH, CHST13, GPRC5B, EIF3G, RASD1, ODAPH, LINGO1, EPCAM, LRRC4, VCP, TRIM3, ATL2, DHODH, ZNF277, H1-10-AS1, ACSF2, CHST7, H3-3A,
ART1, CCDC6, KAZALD1, ZC3HAV1L, NDUFB11, YLPM1, MAP3K6, CCDC63, LAMC1, GALR3, PRKAA1, DAD1, PCDH12, GUCY1A2, IL22RA1, RNU4ATAC, EARS2, KCNQ5, IL7, TMEM80, ADCY4, ANTXR1, ZNF576, MFSD8, MIR564,
GPR37L1, TWF1, DGAT2, GAREM1, PEDS1-UBE2V1, ZHX1-C8orf76, ATOSB, ANKRD63, PRSS12, BCAM, FANCM, PTPN14, SPDEF, JARID2, GULP1, RPL36, CT45A5, H4C5, SLC37A2, LHFPL6, LOC100630923, MRPL12, ADAMTS12, RAD21L1, PRDM4,
UBE3D, ARF6, HMGN4, ADAMTSL5, SLC6A6, GPR37, TEX261, PPIH, TRIM38, GBX1, BTC, MYOCD, DOCK8, RPL27, TMCC3, SLC25A37, TP53INP2, KRT8P41, H4C11, TCAF2, TMEM158, RNF152, MIMS1, PLXNA4, SLC35C1,
OSBP2, SUV39H2, CUL4A, ZNF248, PLPPR1, SHROOM2, ZNF281, POC1B-GALNT4, NXN, LAMTOR1, VPS50, EPGN, CCT3, ATP6V1G1, RBM8A, PMS2, TMEM74B, AP5S1, GUSBP5, RYR3, RNPEP, SPINK7, ZFHX3, OR2A14, RPL5,
AMZ1, SLC2A10, FANCL, C16orf95, TSLIG3C, PLAA, PCDHA9, LRRN3, LHFPL5, PRELID2, NETO2, HYAL2, AHNAK, SLC25A33, ERCC4, HAO2, TRAIP, PRKRA, CTR9, DYNC1I1, PLXNA2, BORCS6, AHI1-DT, ATOX1, RAB27A,
CENPW, CA1, GSR, EFCAB13, PDZD11, BCL2L14, TENT5C, SNX30, KLHDC9, C1orf21, DNAAF9, KRTAP7-1, ATL3, CAPRIN2, RTN4, DNAJC24, FRYL, ALKBH2, DMAC2, INSR, WDFY2, CRKL, MIR384, TOE1, RNF17,
RAB3A, ZNF282, MASTL, CFDP1, MATN1, GLS, SORD, LOC286437, CDYL2, UBE2F, LINC00229, AXDND1, FGD6, NOL11, ASAP2, AMER1, HGSNAT, KLHL12, NBR1, CLCN2, INHBB, GAMT, ARHGEF17, IFI35, BMERB1,
CHST11, CUX2, LENG1, PVR, TMEM127, MIR622, PPP2R3A, KRTAP5-8, RAB8A, CCDC85A, FAS, CAPN1, ZNF814, MIR101-2, C1QBP, LRRC37A5P, C2CD3, HYAL3, FLJ33534, RPSA, GDAP2, C1RL, PGAM1, MIR223, RCOR3,
KHK, RBMS3, TOR2A, TNNT2, PTPN7, ITPR1, DLX3, WFDC6, SMS, PIK3AP1, CCDC184, IFNW1, AHCY, UCHL5, TPM4, OR4B1, TSEN34, ITGA1, ARL8B, CARM1, FOXJ3, SERPINE1, MBTPS1, GAB1, GBX2,
GABRB1, MIR382, VCL, PRKCZ, ZNF165, MYO18A, URI1, MYCBP2, GZF1, CTCF, LOC100507577, POPDC3, ZNF674, MOAP1, TIA1, IFT20, SPATA7, SYCE3, RPL18A, RDH16, GPX8, LCOR, CHCHD4, DTWD1, HINT2,
SGSM2, TMED8, PDIA3P1, RBM12B, GCDH, BAG1, NRCAM, IDUA, DUSP5, PCNAP1, IL2RB, MAST1, KDM3B, STK39, MIR4690, ZFTA, NEDD4, CHUK, PAQR8, VPS37D, DNAJB9, HELZ, MYLK-AS1, PCGF1, BOD1,
TMEM130, LOC643923, ICAM1, UBAC2, APLP2, ERICH6, IL40, CDCA8, KCND1, PTMA, ABI1, UGT2B15, SESN3, ATF1, POGLUT2, MIR3684, SEMA4B, EAF1, FZD4, CLCN3, PPFIA1, FAM89B, CDH24, MST1, WDR54,
TCAIM, IRF1, PEAR1, CUX1, MPV17L2, AP2A2, PRDM8, LOC93622, HYCC1, CATSPER4, PWWP2A, SPSB2, FAM66C, HS1BP3, SFMBT1, MGARP, ZFTRAF1, PSMD14, LINC01551, BEX3, CDK5RAP1, CASKIN1, HCN3, ZC3H7B, TDP2,
CLASP2, LPAR1, SMOC1, SLC35F1, BCO2, LRRC10B, RALA, LOC100289473, KIAA0513, SCARNA11, GNB1, NCBP2, MZT2B, RAI14, SIX5, HNF1A-AS1, SPATA31C2, C1QL4, BTD, SUDS3, TAF6L, OR1E1, WDR47, MIR3128, PHC3,
CLSTN3, DDX20, SVIP, HIPK3, CAD, CYP1B1, CGB2, N4BP2, HNRNPUL1, ANKRD18DP, STARD8, IRGM, SOS2, ACP3, LOC730101, CLCF1, GDF1, EPB41L4A-AS1, C4orf36, PLCD3, PPIA, RABGGTA, JADE3, MIR409, KCNQ1,
RAB9A, NOL9, FAM111A, LOC727896, BDH2, GPHN, PSMC3IP, PVRIG, CASP8, FAM167A, LOC283731, SAXO4, TBR1, OFD1, ZCCHC4, GPR55, RPN2, FAABTP, TRIM33, BCR, RPL41, LRRC20, COMMD7, ZNF280C, SLC39A13,
TBL2, SAR1B, EFL1, GGA3, RPP25, RHOB, POFUT4, TUBGCP4, PARD6G, PRKCI, UQCRC1, DEF6, INPP5K, TTLL3, SGF29, ZCCHC18, H2BC21, CHD7, CFAP90, AP3B1, INSRR, UBAC1, JAK2, CHRNA1, TAS1R1,
AARS2, BAMBI, ZNF503-AS2, CLEC1B, WNT2B, ISY1, LINC02870, NDUFC1, TRIOBP, TRRAP, DTX4, RBIS, SNRPD1, GFI1B, CHRAC1, IGSF11, DPY19L1, TM7SF2, DDIT4, TEX35, SNHG11, HOXB6, RSPH6A, MIPEP, GRB10,
NPAT, COL19A1, PCYT1A, GTSE1, DENND4B, TUBGCP5, DACT1, NMNAT1, COQ5, FAM223A, ZNF398, ZNF664, NDUFAF3, LMTK2, NAT2, CIBAR1-DT, RYBP, PLXNB3, RNF224, FAM194C, MAST4, KIRREL1, WASF3, TMEM238, TNFRSF9,
FIS1, ADCY2, SEMA3C, SCARNA21, KLF1, CFAP206, L2HGDH, AKR1B15, RASSF8, NRN1L, CENPS, STX11, ASGR1, WWC2, PRSS56, LIN7A, SNORD139, IFITM1, PCDHA8, AMPH, TFB2M, PLSCR3, FAM76B, FUNDC1, CHAC2,
STUM, MTBP, SLC2A3, ILDR1, OR7E91P, CFAP276, CDRT15P1, ZDHHC8, VTA1, LOC63930, CATSPERZ, PSG3, FKBP5, ZNF580, RGCC, RAB11FIP1, CFAP68, HOXA4, ATP6V0B, MIR410, TMEM144, RASGEF1B, TMEM26, MZT2A, PGM2,
PREP, ATP1A2, ZNF503, FOXQ1, CPT1C, MIR4536-1, DMRT3, NHERF2, VIM, MFN2, PAF1, SNAR-A13, NAPB, STAG1, TNIK, RND2, LOC100289561, PAG1, OPTN, DNAH6, RUFY2, PPA2, HMGXB3, ZMYM5, SEC23A,
ELF5, GALNT2, LOC100294362, TMBIM4, IGF1, FBL, C1orf56, RSF1, ZNF664-RFLNA, MORN5, CHPT1, POLR2J, CNNM4, C7orf57, SCGB1D2, CHSY1, TSEN2, CCDC59, FCSK, ORC5, PCDHGA7, FSTL4, PPIL3, PF4V1, MIR17,
CCNO, STAT4, MIER1, NME1, MTCH2, KCNH1, JADE2, MB21D2, PXDNL, MKKS, SIPA1, CIP2A, HSD17B10, TADA1, CDH3, WSB1, WHAMM, N4BP1, THOC5, TTC39A, MIR449B, SLC44A1, F5, GSS, ADPRS,
CAPNS1, CT45A6, PEAK1, PLCB1, CD80, HTT-AS, PCDHB11, MBNL1, MIR4757, SERPINA5, PTGR3, FAT4, LETMD1, PAFAH1B1, ABCC1, GPR160, FEM1A, H2BC8, LINC00482, DIRAS2, CAPN5, TBX1, IRF9, RNF214, PECR,
SLITRK6, MXD1, TRIB1, STX10, RELT, SPDL1, TMX4, RFTN1, ZFP62, NMI, POU2F2, TCP11L2, HARBI1, GET1, METTL16, SNAR-B2, FBXL7, ERBIN, OR3A1, RNLS, ACTR6, ANXA4, PCNX4, LUZP2, TSEN15,
LCA5L, PEDS1, VWC2L, TTC33, CDKN2AIP, ACTL9, CBX6, TACSTD2, MIR4500HG, TNS4, PDK4, CTBP2, NFYA, SENP3-EIF4A1, C1QB, NUDT4, AURKAIP1, TMEM185B, GABRA5, DNTTIP1, EPC2, MICAL3, DEPDC1B, APOL5, HYKK,
RIT1, SNAR-A5, GOLM1, UQCRB, ENDOG, EPRS1, PCDHB17P, CNOT7, FIGLA, KDM1B, MPZL1, SQOR, RAB14, ASAH1, SLC15A4, C20orf203, SLC52A3, RBL1, WDR89, CA5B, CDRT7, NPHP4, NUDT3, RB1CC1, TESC,
GNB1L, LMBRD1, CCBE1, HSD17B1, MCF2L, SEPTIN4, FAXC, RAB3IP, GRM1, CLOCK, EMP2, CYREN, SDHAF2, XKR6, FBXO17, COL26A1, DIPK1A, NSG2, LRRC3C, SEZ6L2, ZNF3, H2AC14, FIGN, MDN1, GPR158,
BMPER, ATP5PF, ZNF263, MIR141, RRP9, EPCIP-AS1, TMEM266, UBR2, CLUL1, CDKN3, HNRNPF, LOC283194, DSCAM, GRPR, HTR3B, TMTC1, CNOT11, SNAR-A7, TGFB3, PTPRA, VASP, TIMM50, ANKRD50, KCTD17, CRIM1,
COPS8, SEC14L5, ZNF777, RTKN, SPRR1B, LOC554223, STC2, ABCA2, ZGRF1, HERC6, CDK20, DDHD1, RAG1, SPOCD1, CHN1, AGER, RINT1, KLHL9, CDC42EP1, SCARF2, ZFP42, SNORD74, RIPOR3, EHMT1, MIR4740,
SPNS1, TMEM38A, PCDHGA3, TLE1, LINC00324, ANXA5, MIR615, ZFP91, WFDC10A, PXDN, BANF1, VPS33A, LYST, MID2, NUSAP1, CERS1, AKAP9, CHCHD6, NCR2, RAB12, GGACT, TOMM7, CHD4, TNFAIP8L2-SCNM1, MB,
AJM1, DMKN, PRDM9, ELMOD1, HOMER3, SLC25A29, SNAR-B1, KCNV1, MBP, CAMK1D, ZNF620, ROPN1B, SNX2, CCDC47, IQCB1, SYPL1, EXOSC6, SNORA70, SNORD15A, ZNF706, EPS8, DRC3, SRRM4, SMIM45, TMEM18,
FZD2, MAP2K7, LRRC61, H2AJ, SNAR-D, RBM15, MSI1, RAMP1, PFN2, LOC256880, DDX55, KDF1, P4HTM, TMEM41A, HTR1A, ITGB8, PKIB, HOXB5, BIRC3, TDG, PCDHGA11, ZFYVE16, STXBP3, GRIA4, HTRA4,
ACAD10, MAP4K4, ANXA2R, ZNF786, ABCB10, SLC26A2, INSM1, RCVRN, EP400, CIB1, ETS2, FAR1, ZDHHC8BP, PPARGC1B, CEP95, AADACL4, KRT82, WDR73, PXMP2, DDX47, RELCH, IPO7, LINC00339, PDE5A, NTRK2,
SLC16A1, DCTD, SYTL2, SPATA6, ARHGAP29, DHX35, CIMIP5, HYCC2, SPRED1, SMIM7, PPTC7, NDUFS2, CRNDE, GPRIN1, NUDT8, HS3ST3B1, GGTA1P, MTMR9LP, C1R, XRN2, CACHD1, UBE2L6, AP1S3, NPPC, IL17REL
